# Potassium Channels

Organism: Homo sapiens
Source: Harmonizome dataset Reactome Pathways 2014
Set type: pathway

Genes (99):
GNGT1 ABCC9 KCNJ16 KCNJ4 KCNN2 KCNK2 KCNK3 KCNS1 KCNH5 KCNJ11 KCND3 KCNK17 KCNMB4 KCNK10 GNG3 GNG2 KCND1 KCNMB3 GNB1 GNG7 KCNAB1 KCNC3 HCN2 KCNA5 KCNA3
ABCC8 GNG10 KCNG1 KCNJ6 KCNS3 GNG8 KCNC2 KCNQ2 KCNG3 KCNC4 HCN3 KCNH1 KCNF1 KCNAB3 KCNK1 KCNN1 HCN1 KCNV1 KCNH7 KCNH2 KCNK9 KCNS2 KCNH3 KCNH4 KCNK4
KCNJ10 KCNH6 KCNB1 KCNA2 GNG12 KCNJ15 KCNJ12 KCNK13 KCNMB2 KCNJ3 KCNA4 KCNMB1 KCNB2 KCNK7 GNG5 KCNJ2 KCNA1 KCNAB2 KCNQ4 KCNK18 KCNH8 KCNQ5 KCNQ1 KCNA6 KCNN3
KCNA10 GNB3 HCN4 KCNN4 KCNV2 KCNG4 GNGT2 KCNG2 GABBR1 GNB2 KCNK16 KCNJ9 KCNQ3 KCNMA1 GABBR2 KCNJ5 KCNJ8 KCNK6 GNG4 KCNA7 KCNJ1 KCNC1 KCND2 KCNJ14

Link: http://www.reactome.org/PathwayBrowser/#/R-HSA-1296071
